# ovarian hyperstimulation syndrome

Organism: Mus musculus
Source: Rat Genome Database disease ontology annotations
Evidence codes: IAGP association of genotype and phenotype; ISO sequence orthology

An ovarian disease that is characterized by cystic enlargement of the ovaries and a fluid shift from the intravascular to the third space and has symptom abdominal pain, has symptom nausea and has symptom vomiting. This disease is an iatrogenic complication of assisted reproduction technology.

Genes annotated directly (9):
- Drd2 (dopamine receptor D2): treatment, ISO PMID:25217874
- F3 (coagulation factor III, tissue factor): severity, ISO PMID:12695751
- Fshr (follicle stimulating hormone receptor): ISO from CTD; ISO from OMIM; ISO from ClinVar PMID:12930927; 1 more
- Il6 (interleukin 6): ISO PMID:9322101
- Kdr (kinase insert domain protein receptor): treatment, ISO PMID:25151950
- Nr1h3 (nuclear receptor subfamily 1, group H, member 3): IAGP from MouseDO
- Serpinf1 (serine (or cysteine) peptidase inhibitor, clade F, member 1): treatment, ISO PMID:23295464
- Tfpi (tissue factor pathway inhibitor): severity, ISO PMID:12695751
- Vegfa (vascular endothelial growth factor A): treatment, ISO PMID:25151950

Identifier: DOID:5425
Synonyms: OHSS; ovarian hyperstimulation syndrome, familial gestational spontaneous; ovarian hyperstimulation syndromes; ovarian response to FSH stimulation; secondary Meig's syndrome
Parent terms: is a ovarian disease; is a syndrome
